Organism: Homo sapiens
Source: Probes & Drugs

Targets (5):
- PIK3CG (phosphatidylinositol-4,5-bisphosphate 3-kinase catalytic subunit gamma): biochemical pActivity 5.1
- PIK3CD (phosphatidylinositol-4,5-bisphosphate 3-kinase catalytic subunit delta): biochemical pActivity 7.96
- PIK3CB (phosphatidylinositol-4,5-bisphosphate 3-kinase catalytic subunit beta): biochemical pActivity 7.89
- PIK3CA (phosphatidylinositol-4,5-bisphosphate 3-kinase catalytic subunit alpha): biochemical pActivity 7.19
- MTOR (mechanistic target of rapamycin kinase): biochemical pActivity 5.54

Compound: PX-13-17OH
